# PMC6308911-mmc1.xlsx-ChEA IR IGH NGH-Unnamed 13 INSR

Organism: Homo sapiens
Source: Enrichr library Rummagene kinases
Set type: gene sets mined from supplementary tables of open-access papers
Resource: https://rummagene.com/

Genes (105):
- ACAN (aggrecan)
- ACTG2 (actin gamma 2, smooth muscle)
- AKAP9 (A-kinase anchoring protein 9)
- ANK3 (ankyrin 3)
- ANO4 (anoctamin 4)
- APOB (apolipoprotein B)
- AR (androgen receptor)
- ASGR1 (asialoglycoprotein receptor 1)
- B4GALT6 (beta-1,4-galactosyltransferase 6)
- BCL2L1 (BCL2 like 1)
- BMI1 (BMI1 proto-oncogene, polycomb ring finger)
- C7 (complement C7)
- CLEC3B (C-type lectin domain family 3 member B)
- COL12A1 (collagen type XII alpha 1 chain)
- COMMD3-BMI1 (COMMD3-BMI1 readthrough)
- CRISPLD2 (cysteine rich secretory protein LCCL domain containing 2)
- DAB1 (DAB adaptor protein 1)
- DUSP1 (dual specificity phosphatase 1)
- DUSP2 (dual specificity phosphatase 2)
- EEF1A2 (eukaryotic translation elongation factor 1 alpha 2)
- ENC1 (ectodermal-neural cortex 1)
- ENPP4 (ectonucleotide pyrophosphatase/phosphodiesterase 4)
- EPHB3 (EPH receptor B3)
- EPHX2 (epoxide hydrolase 2)
- ETS2 (ETS proto-oncogene 2, transcription factor)
- EZR (ezrin)
- F3 (coagulation factor III, tissue factor)
- FAM171A2 (family with sequence similarity 171 member A2)
- FRAS1 (Fraser extracellular matrix complex subunit 1)
- GLIS1 (GLIS family zinc finger 1)
- GLYCTK (glycerate kinase)
- GPC1 (glypican 1)
- GPM6B (glycoprotein M6B)
- GRB14 (growth factor receptor bound protein 14)
- H1-3 (H1.3 linker histone, cluster member)
- HAPLN1 (hyaluronan and proteoglycan link protein 1)
- HIGD1A (HIG1 hypoxia inducible domain family member 1A)
- HNRNPA3 (heterogeneous nuclear ribonucleoprotein A3)
- HOPX (HOP homeobox)
- HSPB7 (heat shock protein family B (small) member 7)
- IGF1 (insulin like growth factor 1)
- IGF2BP1 (insulin like growth factor 2 mRNA binding protein 1)
- IGF2BP3 (insulin like growth factor 2 mRNA binding protein 3)
- IL17RC (interleukin 17 receptor C)
- IL33R (interleukin 33 receptor)
- IL6 (interleukin 6)
- ITGA3 (integrin subunit alpha 3)
- KAZALD1 (Kazal type serine peptidase inhibitor domain 1)
- KCNAB1 (potassium voltage-gated channel subfamily A regulatory beta subunit 1)
- KIT (KIT proto-oncogene, receptor tyrosine kinase)
- KLHL31 (kelch like family member 31)
- LIN7A (lin-7 cell polarity scaffold A)
- LRRC4C (leucine rich repeat containing 4C)
- MAF (MAF bZIP transcription factor)
- MALT1 (MALT1 paracaspase)
- MBNL2 (muscleblind like splicing regulator 2)
- MET (MET proto-oncogene, receptor tyrosine kinase)
- MICALL1 (MICAL like 1)
- MMP17 (matrix metallopeptidase 17)
- NCKAP5 (NCK associated protein 5)
- NHLH1 (nescient helix-loop-helix 1)
- NTN4 (netrin 4)
- OLFM2 (olfactomedin 2)
- OLFML1 (olfactomedin like 1)
- PABPN1 (poly(A) binding protein nuclear 1)
- PCMTD2 (protein-L-isoaspartate (D-aspartate) O-methyltransferase domain containing 2)
- PDE3A (phosphodiesterase 3A)
- PFKL (phosphofructokinase, liver type)
- PLXDC2 (plexin domain containing 2)
- POSTN (periostin)
- RASL11A (RAS like family 11 member A)
- RBMS3 (RNA binding motif single stranded interacting protein 3)
- RGS20 (regulator of G protein signaling 20)
- RNPEP (arginyl aminopeptidase)
- RPA2 (replication protein A2)
- RUNX1T1 (RUNX1 partner transcriptional co-repressor 1)
- SCN9A (sodium voltage-gated channel alpha subunit 9)
- SCRN2 (secernin 2)
- SCUBE3 (signal peptide, CUB domain and EGF like domain containing 3)
- SDK1 (sidekick cell adhesion molecule 1)
- SIPA1L1 (signal induced proliferation associated 1 like 1)
- SLC16A12 (solute carrier family 16 member 12)
- SLC7A2 (solute carrier family 7 member 2)
- SLCO4C1 (solute carrier organic anion transporter family member 4C1)
- SMPDL3A (sphingomyelin phosphodiesterase acid like 3A)
- SNRPE (small nuclear ribonucleoprotein polypeptide E)
- SPATA13 (spermatogenesis associated 13)
- TAFA2 (TAFA chemokine like family member 2)
- TBC1D1 (TBC1 domain family member 1)
- TCF21 (transcription factor 21)
- TCF4 (transcription factor 4)
- TERF1 (telomeric repeat binding factor 1)
- TGFBR1 (transforming growth factor beta receptor 1)
- TMEM165 (transmembrane protein 165)
- TNFRSF10A (TNF receptor superfamily member 10a)
- TNFRSF10B (TNF receptor superfamily member 10b)
- TNFRSF10C (TNF receptor superfamily member 10c)
- TNFRSF10D (TNF receptor superfamily member 10d)
- TRIOBP (TRIO and F-actin binding protein)
- TSPAN1 (tetraspanin 1)
- TSPO (translocator protein)
- TTC14 (tetratricopeptide repeat domain 14)
- WDR41 (WD repeat domain 41)
- ZNF704 (zinc finger protein 704)
- ZRANB2 (zinc finger RANBP2-type containing 2)

Study: PMC6308911
